# hereditary mucoepithelial dysplasia

Organism: Homo sapiens
Source: GenCC gene-disease validity submissions

Genes (1):
- SREBF1 (sterol regulatory element binding transcription factor 1): strong (autosomal dominant, PanelApp Australia) PMID:31790666 PMID:32497488; moderate (autosomal dominant, G2P) PMID:16086741 PMID:33253727; supportive (autosomal dominant, Orphanet) PMID:31790666

Identifier: MONDO:0008017
